Organism: Homo sapiens
Source: Enrichr library DisGeNET
Set type: genes associated with a disease
Resource: https://www.disgenet.org

Genes (16):
ATF2 TM7SF2 AGTR2 NOS1 COX5A COX8A NANOS2 REN CPOX NOS3 GDNF NOS2 PTGS2 PTGS1 SCGB1A1 AGT

Set: Meconium Aspiration Syndrome
